histone decrotonylase activity (GO:0160009)
Homo sapiens, miEAA, GO Annotations indirect mature

microRNAs (17):
- hsa-miR-1-3p
- hsa-let-7f-5p
- hsa-miR-145-5p
- hsa-miR-92a-3p
- hsa-miR-455-3p
- hsa-miR-449b-5p
- hsa-miR-874-3p
- hsa-miR-218-5p
- hsa-miR-216b-5p
- hsa-miR-34a-5p
- hsa-miR-30a-5p
- hsa-miR-615-3p
- hsa-miR-671-5p
- hsa-miR-149-5p
- hsa-miR-520h
- hsa-miR-24-3p
- hsa-miR-449a
